# polycystic ovary syndrome

Organism: Rattus norvegicus
Source: Rat Genome Database disease ontology annotations
Evidence codes: IAGP association of genotype and phenotype; IDA direct assay; IEP expression pattern; IMP mutant phenotype; ISO sequence orthology; ISS sequence or structural similarity

An ovarian dysfunction that is characterized by hyperandrogenism, polycystic ovaries, hirsutism, oligomenorrhea or amenorrhea, anovulation and excessive body weight.

Genes annotated directly (177):
- Abcb6: ISO from CTD PMID:21411543
- Adamts7: ISO from CTD PMID:21411543
- Adarb1: ISO from CTD PMID:21411543
- Adgrd2: ISO from CTD PMID:21411543
- Adipoq: ISO PMID:16868149
- Adm: ISO from CTD PMID:33491863
- Adra1a (adrenoceptor alpha 1A): IEP PMID:15795180
- Adra1b: IEP PMID:15795180
- Adra1d: IEP PMID:15795180
- Adrb2: IEP PMID:15795180
- Adrb3: IEP PMID:19158405
- Akr1c1 (aldo-keto reductase family 1, member C1): ISO from CTD PMID:22381227
- Akr1c2: ISO from CTD PMID:22381227
- Akr1c3: IEP PMID:8402388; ISO from CTD PMID:16263811
- Akt2: ISS from MouseDO
- Amh: ISO PMID:17224152
- Anln: ISO from CTD PMID:21411543
- Arhgap23: ISO from CTD PMID:21411543
- Arhgap30: ISO from CTD PMID:21411543
- Arid1b: ISO from ClinVar
- Aspm: ISO from CTD PMID:21411543
- Atf1: ISO from CTD PMID:21411543
- Atp5f1b: IEP PMID:28397049
- Azgp1: ISO from CTD PMID:21411543
- Bax: ISO from CTD PMID:21062263
- Bbof1: ISO from CTD PMID:21411543
- Bcl11a: ISO from CTD PMID:21411543
- Bcl2 (BCL2, apoptosis regulator): IEP PMID:21062263; ISO from CTD PMID:21062263
- Bloc1s3: ISO from CTD PMID:21411543
- Bmp15 (bone morphogenetic protein 15): ISO from CTD PMID:22825968
- Camk2d: ISO from CTD PMID:21411543
- Capn10: ISO PMID:17106059
- Carmil3: ISO from CTD PMID:21411543
- Cav1: ISO from ClinVar PMID:25741868
- Ccnb1: ISO from CTD PMID:21411543
- Ccne2: ISO from CTD PMID:21411543
- Cd36: IDA PMID:25702158
- Cdc6: ISO from CTD PMID:21411543
- Cdh15: ISO from CTD PMID:21411543
- Cep55: ISO from CTD PMID:21411543
- Cimap1b (ciliary microtubule associated protein 1B): ISO from CTD PMID:21411543
- Cks2: ISO from CTD PMID:21411543
- Cldn4: ISO from CTD PMID:21411543
- Cmtr2: ISO from CTD PMID:21411543
- Cntrob: ISO from CTD PMID:21411543
- Comt: ISO PMID:17535988
- Cyp17a1: ISO PMID:11739466
- Cyp19a1: IEP PMID:23598873; IMP PMID:23183180; ISO from CTD PMID:21262361 | susceptibility, ISO PMID:21282199
- Cyp1a1: ISO PMID:18339256
- Dact3: ISO from CTD PMID:21411543
- Dcbld2 (discoidin, CUB and LCCL domain containing 2): ISO from CTD PMID:21411543
- Ddx54 (DEAD-box helicase 54): ISO from CTD PMID:21411543
- Dlg4: ISO from CTD PMID:21411543
- Dmd: ISO from CTD PMID:21411543
- Elavl3: ISO from CTD PMID:21411543
- Emsy: ISO from CTD PMID:21411543
- Errfi1: ISO from CTD PMID:21411543
- Fbxo44: ISO from CTD PMID:21411543
- Fgf18: ISO from CTD PMID:21411543
- Flt4 (Fms related receptor tyrosine kinase 4): ISO from CTD PMID:21411543
- Foxp3: ISO from CTD PMID:21411543
- Fshr: ISO from CTD PMID:22885925
- Fst: ISO PMID:10411917
- Fut7: ISO from CTD PMID:21411543
- Gab1: ISO from CTD PMID:21411543
- Gdf9: ISO from CTD PMID:22825968
- Gip (gastric inhibitory polypeptide): ISO PMID:19375579
- Gnas: ISO from ClinVar PMID:10980525; ISO from CTD PMID:21411543
- Gp1bb: ISO from CTD PMID:21411543
- Gpx3: treatment, IEP PMID:35663203
- Hacd1: ISO from CTD PMID:21411543
- Hells: ISO from CTD PMID:21411543
- Hmmr: ISO from CTD PMID:21411543
- Hook3 (hook microtubule-tethering protein 3): ISO from CTD PMID:21411543
- Hsd17b7: IEP PMID:25887459
- Hsd3b1: IEP PMID:19698287; ISO PMID:11739466; ISO from CTD PMID:22381227
- Hsd3b2: ISO from CTD PMID:22381227
- Igf1: ISO PMID:15653207
- Ighg1: ISO from CTD PMID:21411543
- Il34: ISO from CTD PMID:21411543
- Ins2 (insulin 2): ISO from CTD PMID:11889176
- Iqcc: ISO from CTD PMID:21411543
- Isyna1: ISO from CTD PMID:21411543
- Kics2: ISO from CTD PMID:21411543
- Kif7: ISO from ClinVar PMID:19666503
- Larp4: ISO from CTD PMID:21411543
- Lep: ISO from CTD PMID:22381227
- Lhb: ISO from CTD PMID:11889176
- Lif: ISO from CTD PMID:21411543
- Lifr (LIF receptor subunit alpha): ISO from CTD PMID:21411543
- Lmna: ISO from CTD PMID:21411543
- Lpcat2: ISO from CTD PMID:21411543
- Lratd1: ISO from CTD PMID:21411543
- Lsm5: ISO from CTD PMID:21411543
- Ltk: ISO from CTD PMID:21411543
- Mad2l1: ISO from CTD PMID:21411543
- Manea: ISO from CTD PMID:21411543
- Mapk8ip3: ISO from CTD PMID:21411543
- Mapre3: ISO from CTD PMID:21411543
- Mgat5b (alpha-1,6-mannosylglycoprotein 6-beta-N-acetylglucosaminyltransferase B): ISO from CTD PMID:21411543
- Mmp2: IEP PMID:21910062
- Morn1: ISO from CTD PMID:21411543
- Mpeg1: ISO from ClinVar PMID:25741868
- Mtnr1b: ISO from CTD PMID:20207350
- Mybl1: ISO from CTD PMID:21411543
- Ncoa2: IDA PMID:29535146
- Ncoa4: ISO PMID:16580389
- Ncor1: IAGP PMID:22349439; IEP PMID:22349439
- Ngfr: IEP PMID:15795180
- Nmnat3: ISO from CTD PMID:21411543
- Nop53: ISO from CTD PMID:21411543
- Npb: ISO from CTD PMID:21411543
- Nr3c1: IEP PMID:22176470
- Nr3c2: treatment, IMP PMID:31925474
- Nrg1: ISO from CTD PMID:21411543
- Pbk: ISO from CTD PMID:21411543
- Pde3b: ISO from CTD PMID:21411543
- Pdlim4: ISO from CTD PMID:21411543
- Pecam1: ISO PMID:22456311
- Pgr: IEP PMID:19698287
- Plekhg5: ISO from CTD PMID:21411543
- Pnpla2: ISO from CTD PMID:21411543
- Prkd2 (protein kinase D2): ISO from CTD PMID:21411543
- Ptafr: ISO from CTD PMID:21411543
- Ptcra: ISO from CTD PMID:21411543
- Ptger3: ISO from CTD PMID:21411543
- Pwwp2b: ISO from CTD PMID:21411543
- Rab2a: ISO from CTD PMID:21411543
- Racgap1: ISO from CTD PMID:21411543
- Rarres2: treatment, IEP PMID:24762064
- Rasl10b: ISO from CTD PMID:21411543
- Rbp4: ISO from CTD PMID:17456573
- Rexo1: ISO from CTD PMID:21411543
- Rhpn1: ISO from CTD PMID:21411543
- Rp2: ISO from CTD PMID:21411543
- Rpl37a: ISO from CTD PMID:21411543
- Rrm2: ISO from CTD PMID:21411543
- Runx3: ISO from CTD PMID:21411543
- S100a7a: ISO from CTD PMID:21411543
- Sap30l (SAP30-like): ISO from CTD PMID:21411543
- Scn2a: ISO from ClinVar PMID:12620097
- Scnn1a: ISO from CTD PMID:21411543
- Sct: ISO from CTD PMID:21411543
- Serpine1: ISO PMID:19375763
- Sftpc: ISO from CTD PMID:21411543
- Slpi: IEP PMID:21910062
- Sox15: ISO from CTD PMID:21411543
- Spata21: ISO from CTD PMID:21411543
- Sptbn4: ISO from CTD PMID:21411543
- Srd5a1: ISO from CTD PMID:21411543
- Srsf10: ISO from CTD PMID:21411543
- Star (steroidogenic acute regulatory protein): IEP PMID:19698287; ISO from CTD PMID:21262361
- Tab1: ISO from CTD PMID:21411543
- Tbx1: ISO from CTD PMID:21411543
- Tcf15: ISO from CTD PMID:21411543
- Tead2: ISO from CTD PMID:21411543
- Tfrc: ISO from CTD PMID:21411543
- Th (tyrosine hydroxylase): IEP PMID:15795180
- Thap3: ISO from CTD PMID:21411543
- Tmeff2: ISO from CTD PMID:21411543
- Tmem151a: ISO from CTD PMID:21411543
- Tmem151b: ISO from CTD PMID:21411543
- Tmf1: ISO from CTD PMID:21411543
- Tnfsf10 (TNF superfamily member 10): IEP PMID:17641850
- Tnpo2: ISO from CTD PMID:21411543
- Tnrc6b: ISO from CTD PMID:21411543
- Tonsl: ISO from CTD PMID:21411543
- Top2a: ISO from CTD PMID:21411543
- Trpv6: ISO from CTD PMID:21411543
- Ttk: ISO from CTD PMID:21411543
- Ttll9: ISO from CTD PMID:21411543
- Ube2h: ISO from CTD PMID:21411543
- Vdr: susceptibility, ISO PMID:24078159
- Vegfa: ISO PMID:15653207
- Zfp13: ISO from CTD PMID:21411543
- Zmym5: ISO from CTD PMID:21411543
- Zswim9: ISO from CTD PMID:21411543

Shown not to apply (1):
- Ar (androgen receptor): no association, ISO PMID:15950642

Identifier: DOID:11612
Synonyms: hyperandrogenemia; multicystic ovaries; PCO; PCO1; PCOS; PCOS1
Parent terms: is a ovarian dysfunction; is a syndrome; is a ovarian cyst
